Disease: fascioliasis
Species: Rattus norvegicus
Database: Rat Genome Database disease ontology annotations
Description: A parasitic helminthiasis infectious disease that involves parasitic infection of the bile ducts of the liver by Fasciola hepatica or Fasciola gigantica. During the acute phase, manifestations include abdominal pain, hepatomegaly, fever, vomiting, diarrhea, urticaria and eosinophilia. Occasionally, infection occurs in intestinal wall, lungs, subcutaneous tissue, and pharyngeal mucosa.
Identifier: DOID:885
Synonyms: Fasciola hepatica infection; infection by Fasciola; liver flukes; sheep liver fluke infection
Parent terms: is a bile duct disease; is a fasciolopsiasis; is a Parasitic Liver Diseases
Evidence codes: IEP expression pattern

Genes annotated directly (2):
- Glud1 (glutamate dehydrogenase 1): IEP PMID:10431747
- Ctsb (cathepsin B): IEP PMID:19696938
